# regulation of GTPase activity

Organism: Candidozyma auris
Source: Gene Ontology annotations
Aspect: biological process
Evidence codes: IEA electronic annotation

Any process that modulates the rate of GTP hydrolysis by a GTPase.

Genes annotated directly: acts upstream of or within, IEA (4):
B9J08_000443, B9J08_004678, B9J08_004935, IRA2

Further genes annotated to more specific terms (4):
B9J08_000814, B9J08_003212, B9J08_004729, CJI97_003287

Identifier: GO:0043087
Parent terms: is a regulation of hydrolase activity
Child terms with annotated genes: positive regulation of GTPase activity (4)
